# Neuropathy ataxia and retinis pigmentosa

Organism: Homo sapiens
Source: DisGeNET, all sources
Class: Disease or Syndrome

Score 0.3 or more (1):
MT-ATP6

Score below 0.1, mostly text-mined (6):
- NPTX2 (neuronal pentraxin 2)
- ATM (ATM serine/threonine kinase)
- MT-ATP8 (mitochondrially encoded ATP synthase 8)
- MFN2 (mitofusin 2)
- KIF1B (kinesin family member 1B)
- ATP11A (ATPase phospholipid transporting 11A)

UMLS: C1328349
